negative regulation of neuron projection regeneration
Rattus norvegicus, Gene Ontology annotations

Any process that stops, prevents, or reduces the frequency, rate or extent of neuron projection regeneration, the regrowth of neuronal processes such as axons or dendrites following their loss or damage.

Identifier: GO:0070571
Parent terms: is a negative regulation of neuron projection development; is a negative regulation of response to stimulus; is a negative regulation of developmental process; is a regulation of neuron projection regeneration
Regulates: negatively regulates neuron projection regeneration
Child terms with annotated genes: negative regulation of axon regeneration (18)
Aspect: biological process
Evidence codes: IEA electronic annotation; IMP mutant phenotype; ISO sequence orthology

Genes annotated directly (5):
- Diaph1 (diaphanous-related formin 1): acts upstream of or within, ISO
- Diaph2 (diaphanous-related formin 2): acts upstream of or within, ISO
- Map4k4 (mitogen-activated protein kinase kinase kinase kinase 4): involved in, IMP PMID:18007665
- Rtn4 (reticulon 4): involved in, IMP PMID:18973596
- Thy1 (Thy-1 cell surface antigen): acts upstream of or within positive effect, IMP (part of cerebral cortex neuron differentiation) PMID:22479590 | involved in, IEA; ISO

Further genes annotated to more specific terms (17):
- Trpv1 (transient receptor potential cation channel, subfamily V, member 1)
- Pten (phosphatase and tensin homolog)
- Kremen1 (kringle containing transmembrane protein 1)
- Rtn4r (reticulon 4 receptor)
- Rtca (RNA 3'-terminal phosphate cyclase)
- Ptprs (protein tyrosine phosphatase, receptor type, S)
- Fignl2 (fidgetin-like 2)
- Rgma (repulsive guidance molecule BMP co-receptor a)
- Spp1 (secreted phosphoprotein 1)
- Tnr (tenascin R)
- Epha4 (Eph receptor A4)
- Neo1 (neogenin 1)
- Xylt1 (xylosyltransferase 1)
- Inpp5f (inositol polyphosphate-5-phosphatase F)
- Kiaa0319 (KIAA0319 homolog)
- Rtn4rl1 (reticulon 4 receptor-like 1)
- Lrig2 (leucine-rich repeats and immunoglobulin-like domains 2)
